EGR1 (early growth response 1) (part 4 of 6)
Homo sapiens, GTRD 20.06

Method: at least one ChIP-seq meta-cluster of the factor in the promoter, -1000 to +100 bp from the transcription start site

Bound genes, continued:
ITGB7, DLX4, ENAH, SYNGR3, NMB, PAK2, SPIDR, MT-TL2, GARRE1, GINS4, WASF1, PELP1-DT, MIR4710, ANKRD63, DARS1-AS1, CNP, ID4, PEX2, SLC3A2, GALNT6, LOC101928525, AL137024.1, ENSG00000159239, TNIP1, HIRA,
RN7SKP193, UBL7-DT, DNAJC16, SCP2, ANPEP, PIK3C3, DHCR7-DT, LPCAT4, PHF10, GPBP1L1, TRMT11, SIRT1, CLOCK, MEF2A, ZNF23, PBDC1, LINC01275, AL161421.1, GLT8D1, EPS8L1, ZNF665, TRAJ23, TXNDC11, PAQR4, DCLK2,
TRIM45, C10orf143, ENSG00000275559, MIR4530, ZBTB43, FGF14, SETDB1, ZHX1-C8orf76, PGM3, OXA1L, ATRAID, SELENOM, ZNF324B, ADAMTS1, ENSG00000215878, TMEM204, AC022916.1, ENSG00000283189, CNN3, CPNE5, IFRD1, CEBPB, AC133065.1, IMPA1, SMKR1,
MRPS9, LINC01124, FOXP4, ZC2HC1C, NR5A1, ENSG00000237945, BMP7, TRIM55, FLRT2, SREK1IP1, GTF2A1, PAFAH2, ZNF92, KRABD3, LOC124904631, ALDH5A1, ATF5, SNAPC4, TOP1MT, RARG, CCDC47, KIAA1328, FANCI, KAT7, ASAP3,
RBM6, KIAA1586, ZNF559-ZNF177, MAD2L1BP, MAGI2-AS3, TMA16, EPCIP-AS1, PARPBP, NDC80, ZNF596, FCGRT, FKBP14, POC1A, ATXN7L3B, ATP6V1G2, SLC1A5, ENSG00000253258, ENSG00000268643, ZCRB1, THBS2, ENSG00000263620, SERINC4, ZFC3H1, PRR29-AS1, KCNG1,
UBE2F-SCLY, MAN2B1, ACADSB, ATP8A1, ENSG00000258568, ALG14, GPR19, ENSG00000253618, GLDC, NOC2L, RPL35P5, DNAAF10, TMX2-CTNND1, ENSG00000268061, USP35, TMEM141, ENSG00000274664, ENSG00000271086, PHC1, LINC00261, ACTR5, KPNA6, TIMM44, MAP6D1, HEATR5A,
TRPV2, MSANTD1, AL390866.1, EVPL, TFDP2, HPF1, OTX1, EXOSC5, PSMB8, CBX7, KIF14, TOP2B, ABCA7, KLHDC10, AC022001.2, PNMA8B, MYPN, ASAH1, NQO1, PRDM10-DT, FBXW2, ENSG00000063587, NRBF2, RAET1K, TRRAP,
KCNE3, SMG1, NDUFAF4, IRGC, RASSF2, FBXL12, WAPL-DT, H4C13, POLR3K, BCAM, PSD, NRIP1, ERLEC1, GP6, SUZ12, ENSG00000170919, SCMH1, RIC1, LINC02532, ENSG00000263884, MICA-AS1, ENSG00000264300, ATXN7L3-AS1, INCENP, TPTE2-AS1,
DDX4, UBE2I, CSF1R, ANKRD11, RLIM, DSE, C4BPB, TIMP1, GREM1, DOCK9, ENSG00000234627, ZSCAN25, CA2, TDRD7, EMC8, AL117335.1, STXBP3, ENSG00000267598, SGSM3, PDLIM5, MIR4492, CACNA1F, RNU5E-1, GSX2, ENSG00000278966,
ADGRV1, HLA-DMA, ITIH4, CLPSL2, POPDC1-AS1, KIF20A, ENSG00000280161, AC108448.1, HMX3, SOCS2-AS1, BCAP29, RPS5, FOXN3-AS1, MLH3, BMPER, MBNL1-AS1, SPINT1-AS1, FGF18, TMPRSS4, EBP, TEX41, KCNC4, MED29, EMD, ENSG00000227295,
APOD, LAYN, DUSP9, ENSG00000250727, AL513190.1, ARID5B, UBE2D4, PFN2, METAP1D, ENSG00000255198, REEP3, AC009163.7, ALDH2, SMARCA5, AC040914.1, EIF2AK2, POLA2, INTU, FNDC3B, ENSG00000273961, SPIB, PRIMPOL, CAB39, ACYP2, AC134682.1,
DCAF1, EGR1, KLHDC7B, ENSG00000279901, TBXAS1, ZDHHC5, TMEM53, ROM1, GTF2F2, AC079305.3, ATXN7L3, NABP1, AC007463.1, NET1, MAPK8IP3, ENSG00000259687, PPP1R14B-AS1, DUT, SUCO, WDR90, LINC03033, ENSG00000263958, INTS11, PTGR1, RHPN1-AS1,
SYNJ1, CHTOP, ENSG00000254678, MIR5696, TNRC6A, CEP76, TSPAN1, ANXA11, LINC00921, ITGB2, FAM120A, ATP1B1, TMEM107, ENSG00000234509, MOSMO, PDXP, NDUFA6, CSPP1, SLC2A5, RAB1A, ENSG00000260493, ASPDH, SERTAD4, AC092143.2, EMC9,
ZNF649, SERTAD1, ECI2-DT, ELP6, MIR6892, AP001107.3, ENSG00000184012, DNAJC11, SERHL2, RAB39B, BET1L, GLYCTK, SAXO4, ULK4, EIF2AK4, GSS, EPS15-AS1, PSMD13, LURAP1, ENSG00000236200, MIMS2, ZMYND8, COL13A1, EFS, RPS6KC1,
SLC1A6, RNA5SP409, TOLLIP, TCERG1L, GALNT11, ENSG00000256073, AC011511.3, TRMT2A, WTAP, CTNNBIP1, APP-DT, RN7SKP134, HNRNPM, NR2C2, FIGN, FBXW8, UBB, ENSG00000272931, ZSWIM9, ENSG00000248668, ODAD3, DUSP4, TXNL4B, CRAT, APIP,
DAP, CNOT3, ARPP19, GNS, ENSG00000261645, PARP6, LINC01833, SMAD1-AS2, SRRM1, MDGA1, MAP7D1, CD1C, AC025766.1, PPP3CB, LOC124905258, ENSG00000234336, AC105935.1, C11orf68, FAM81A, ENSG00000214210, NRSN2-AS1, AC083880.1, CLDN19, MST1L, AC007950.2,
SEH1L, ENSG00000228265, AC034102.6, WDR18, PDXDC2P-NPIPB14P, NR2F2, UQCRB, AKT1S1, UMAD1, ZNF696, CARF, ADGRL1, FLNC, CLK2, AC106798.1, ADPRH, ZNF529, FOXD3, TRPC4AP, WHRN, TAF8, LINC02098, ENSG00000254854, MED21, ZNF668,
DOCK11, HNRNPH2, CLIC4, LTAP1, RNF214, GEMIN6, CSPG4, PACS1, STK38L, ENSG00000268133, DYRK3-AS1, PTGES, NLRX1, PGGHG, UBXN4, CERS5, PHF13, RTL10, TRAPPC8, LINC03143, RASAL2, ENSG00000259205, LAD1, MAPK7, LINC02843,
VMP1, ENSG00000257065, SKIL, LBHD1, ZNF585A, SLC2A4RG, TNFRSF12A, MFGE8, DMGDH, NME3, FAAP100, ERCC1, ZER1, FBXL20, AC105345.1, TMEM37, RCOR2, RNU6-118P, EXTL2, ABHD14B, KCNIP2, ENSG00000272662, PIGU, CCDC74A, AC010485.1,
MAP3K7, ENSG00000259171, ANKRD40, MMS22L, SLC6A3, PANK3P1, AC069148.1, CIMAP1B, MDN1, FBXO44, GRK4, ENSG00000234502, MXI1, MKI67, LINC02688, TENM4, SLC41A2, OCLN, ACBD4, CRACDL, ABHD14A, CYP2B7P, UCK2, PPP2R2C, NSL1,
OTUD1, TBX5-AS1, ASPHD2, PDIA4, MAPT, AKR1D1, MRPL57, COMMD3, SEPTIN6, ENSG00000254973, GPR146, CCNG2, POLE3, NOD1, DERL2, MCPH1-DT, CWC15, HSPD1, ACCS, MISFA, F13A1, SYP, CYB561A3, CDRT15P3, ABHD5,
FHIP2B, ANKRD13B, DHRS9, WDR70, POLR2K, CATSPER2P1, AC120498.9, CARD10, PRDX3, ENSG00000176659, IGFBP6, NKILA, ENSG00000179038, ENSG00000224579, PRKD1, FOXN4, ZNF524, LINC02166, VPS13B-DT, ZNF784, TRAJ21, ZBTB21, DVL3, MORF4L2, ZNF704,
FAM86FP, GRIK4, DPM2, NXPH1, DAAM1, ADARB1, SEC13, LCMT1, MIR1915, LOC642361, SERPINH1, PLBD2, ABRAXAS1, ZNF528, LINC02226, CCDC107, DGKA, PCDH18, TSHR, HAPSTR2, HMCES, FBXL19, PROSER2-AS1, WHR1, SFR1,
FBXO21, EPPK1, CCDC142, MTDH, VPS51, RAB40C, RPS27A, LOC100507250, SH2D6, SSNA1, EPB41L4A, FBXL9P, NDEL1, ZBTB16, MTUS2, AP001453.1, PRICKLE2, SH3GL1, PRMT5-DT, NDUFC1, EPB41, ZNF667-AS1, MACROD2, HERC1, TUSC2,
SURF2, ZBTB25, TRIOBP, NIPSNAP2, HNRNPLL, NAP1L4, COQ4, MRPL40P1, AVPR2, PTDSS2, KDM7A, CETN3-AS1, CFLAR, GPANK1, ENSG00000214900, CAPRIN2, CLUL1, ZBED1, ZMAT3, SLC7A1, HOXA10, PTPN12, ZNF84-DT, EPS8L2, PRKD3,
PRR27, S100A10, SV2B, TBCB, ACYP1, DHRS13, RABGGTA, PDCD11, AC004156.1, SEZ6, ENSG00000248334, MAP4K5, DIDO1, RCN3, C18orf32, ENSG00000276609, ENSG00000283563, BLOC1S5, TP53TG1, CCDC149, ENSG00000229715, SPMIP4, DEXI, RPL23AP87, UTP18,
KCNK10, BHLHE40-AS1, CACTIN-AS1, ENSG00000142539, NT5C3B, FBXO32, ANXA4, HEMK2, ENSG00000267773, SLAIN2, TSKU-AS1, AURKA, TMEM178B, HDHD5, MYEOV, FBN2, SLC5A3, ZNF470-DT, NEUID, EMILIN2, TMEM205, H2AC4, HOXB-AS1, WDR36, PRMT2,
RASSF7, ENSG00000255182, LOC107984851, CCM2, MEF2C, KHK, ENSG00000278050, C1orf74, STAG3L3, PHACTR3, AC073263.2, EXOC3, B4GAT1-DT, GAS2L3, GET3, DGAT2, PPP6C, KRT8, ZCCHC2, MIR4692, FUCA1, TCFL5, BX640514.1, SIRAL1, SPAG1,
LUCAT1, TTC33, SLC7A9, APPL1, CDK7, SPPL3, MYLK, ENSG00000262001, LINC02642, MYO15A, CDKN2B-AS1, ADORA2A, S100A13, ENSG00000234494, ARIH2OS, AK3, FRG1BP, PCSK4, ENSG00000186301, NIP7, ECI2, FKBP10, SMC4, RNVU1-6, UBE2N,
LINC01392, ING1, NIPAL3, AC022188.1, SLC27A5, LRRC47, CAPN1, RPS19, AC027644.3, KLHL29, NIBAN2, DAP-DT, MGAT3, MT-TR, FAM234B, HYOU1, ATIC, CRHR1, EEF2, MIR124-2, ENSG00000271361, CHD1L, LOC102723701, FIS1, TPCN1,
WNT7A, SERTAD2, TXNL1, GALNT1, MMAB, ZSWIM5, SPRED2, ENSG00000260714, LAMP1, CHST9, TESC, GGA3, PDE3B, ENSG00000274760, BCAR1, ENSG00000231840, TM2D2, Z93930.3, RNF4, SLC39A12-AS1, SMIM20, AC020922.4, RNVU1-1, LMNB1, AC004908.2,
SFTPB, ZSCAN30, MPDU1-AS1, NORAD, IL17C, MIR4632, H4C2, MATK, C1RL, CCNF, METTL16, ENSG00000257800, PPP2R5D, AL354919.2, RFX1, RAP2CP1, VWDE, TNNI3, ARHGAP25, ENSG00000263013, ENSG00000263917, AC087623.2, USP27X-DT, ZNF317, DDX55,
CDS2, NARF-AS2, ENSG00000252804, ZFYVE27, GLB1L2, CAPZB, ZNF76, RNF114, ANKRD28, RNA5SP532, CES5A, MFSD2B, DPYSL2, AC096536.2, PHF7, LINC01614, CASZ1, PLEKHF2, RABIF, DONSON, RGS19, NPC2, HEATR5A-DT, MAN1C1, B3GALT1-AS1,
UBAP2, AC069287.3, TCOF1, BUD23, AC015802.4, ENSG00000272921, SMARCA4, CTSB, COPRS, HNMT, SCAANT1, AC007405.3, RTF2, USP32, MDH1, VIRMA, C9orf72, ENSG00000255992, GYPE, RPS10P31, PER1, KLC1, MAN2A2, RALA, GFOD3P,
IL1RAP, GID8, FMC1-LUC7L2, BMP6, AL121906.1, PIR, CIAO3, BRMS1L, R3HDM2-DT, DDX54, ING2, KRT10, NDUFS7, GPX7, RNASEH1-DT, RRP12, DPM1, POLR2B, RNF43, SNX19, DFFB, ARL6, HABP4, HCP5, ENSG00000251161,
ACVR2B, HNRNPK, HECW2, S1PR3, CT69, LINC02722, KANK1, LRCH1, HSPA1L, TAT-AS1, TNFRSF9, FOSL2-AS1, AC078846.1, CARHSP1, RCAN3, SDCBP2, ICE2, QTGAL, ATP13A1, GATA2, CDS1, MIR3613, RAB33B-AS1, GPR161, VASH1,
ABHD3, ZNF621, AC120024.1, HSPA1B, RTN4, ASPSCR1, AC019254.1, CFAP97, CORO7-PAM16, MAGI2, AL355076.2, TGFB1, IBA57, RNF168, KDM5A, NECAB3, AL596244.1, PRKCQ, LOC100419679, BATF3, AC116456.1, IKZF4, LPIN2, LCLAT1, DDX23,
AUH, RPS27AP4, MRPS28, AP003555.2, STIMATE, TCF23, SRA1, TSR3, ENSG00000243494, ACTN1-DT, NCF2, NBPF1, BNIPL, HECTD4, PAH, PPM1L, COPS5, PIGN, RBM15-AS1, NSG2, LOC107985433, CTCF, RAB10, PEX10, KBTBD4,
PARP8, REN, TPD52L3, ENSG00000277269, RPL26L1, GCA, ATP9B, ONECUT2, BAZ1A-AS1, LINC00662, MYDGF, AFM, SSTR2, FAM8A1, CERKL, PTPMT1, ALOXE3, WDR11, RTKN2, FAF2, AL008635.1, AC002470.1, PPP1CB, LYST, LOC124900270,
REV3L, UBQLN1, PDP2, BTF3L4, ENSG00000271380, ENSG00000254518, GLA, STON1, PLEKHG4, CCDC186, PHYHD1, AL445248.1, FAM228B, MCRIP1, TLR6, RABGEF1, MIB1, AC092119.2, SMC1A, LINC02945, GFRA3, LOC124900637, DCTN2, PCMT1, AC009806.1,
C12orf60, INTS6, ZNF425, C1orf185, SEL1L, HOXA10-HOXA9, KIF20B, DDAH1, CDKL4, LOC124903074, CENPK, STAU2, CRBN, MIR4465, BMERB1, ENSG00000267002, STK24, NDUFA6-DT, ENSG00000250344, MPP7, LSM10, DCTN6, TRGV7, RTN2, DDX59,
SMARCC2, BBS1, ENSG00000242147, MRPL13, BARD1, ANKHD1-DT, SYT9-AS1, EFNB3, TPMT, COX4I1, LCMT1-AS1, ATP5F1A, POTEA, RBX1, IZUMO4, LOC101929297, LINC01101, ENSG00000265758, FKBP1A, CHCHD2, GOPC, NARF, H3C6, PTCH1, FGF14-IT1,
ZSCAN18, MLLT11, TBX6, AL157904.1, SMIM13, NT5DC3, DTX2, ENSG00000225774, POLR3B, MRPL17, AKAP10, APRT, ACE, HPS1, AC010504.1, NMNAT3, DBX1, CATSPER1, SLC4A11, LOC124900316, ZNF470, MIR1260B, SREBF1, ARAP2-AS1, AKAP9,
PTGS1, LOC100130612, TRAM2-AS1, AC026688.2, NENF, ZMIZ1-AS1, CDHR1, PRR4, NEK10, SPATC1, DUS3L, DPEP1, GATC, EPHB1, ENSG00000276680, RRM1, POLR2F-AS1, E2F6, MIR548AU, ENSG00000233483, NAGPA, TMEM134, CBFB, FAM20C, ENSG00000156273,
ENSG00000250061, EGFLAM, MIR193B, ARHGAP19-SLIT1, PEX11G, LRRC8A, LINC00954, ENSG00000259692, C8orf74, LINC00473, MIMS1, RFX7, C1GALT1, SDK1, NUDT18, SDR16C5, VTRNA1-3, MAP1A, MTCL1, ENSG00000267990, PPIL3, APBB3, FAM156A, AL512380.2, ERP44,
MIR760, LINC02391, F7, UTP25, TFEB, ENSG00000238287, GNRHR2, USP14, PIPOX, KCNIP3, ICAM4, SCN7A, AC008115.1, EED, SLC1A4, RCE1, SNHG10, TMEM135, NINJ2, SELENOK, TNNI2, MIR4727, YIPF3, TSPYL1, SNTB2,
MIR3667HG, POLR2J2, PIGM, ENSG00000229862, SLX9, MYADM, RPL32, AL034428.1, PRDM6-AS1, C4BPA, LRRC49, TMEM248, SERINC5, ENSG00000259953, HSPA4, RSPH3, FBXO39, CDC37L1-DT, AC084871.1, TBL1XR1, MIR191, RIC8A, AKIRIN2, SH3KBP1, SFPQ,
AKAP7, USP4, TPBGL, MAK16, ENSG00000250906, MIR4422HG, LINC02412, MIDEAS-AS1, ITGB5, PER3, EIF1B, TMEM97P1, LRFN4, XRN2, ERCC6L, ENSG00000232725, CALM1, COX17, LYSET, FAM133B, COL11A1, VAMP3, PPP4R3B, FAM13B, SLC16A9,
ENSG00000264070, PLSCR2, ZNF579, DCLRE1C, LRP11, ENSG00000247324, UQCC4, AGL, AL136131.3, ENSG00000237301, RXFP4, ENSG00000270412, CD27-AS1, TACO1, FCRLB, PNMA1, SCNN1A, TNRC6C, PGM1, ENSG00000279344, NME1-NME2, LINC02289, MIR6515, ENSG00000264860, GPATCH8,
ATP23, HDAC5, EYA4, AC004754.1, MIR548C, ZNF345, NGDN, LINC01348, RINL, MMADHC, CDC42EP4, COL6A1, AP1S1, RCAN1, RBBP9, MARCKSL1, MRPL4, UBA7, NADSYN1, KIRREL3-AS3, LINC02754, HAR1B, COG8, CACNB4, CXXC5-AS1,
FGF10, RPP38, IGSF11, ENSG00000280187, MAD2L2, ZC3H4, PPP5D1P, CBR1, MMUT, UGT2B7, ARFGEF3, DDIT4, AC099811.5, PHLDB1, JDP2, RTN4RL1, RAB3IL1, HMGB3, CDK11A, INTS2, PKD2, MTRFR, IFT74, WDR44, ENSG00000267395,
LOC105370802, LPXN, TMEM35B, TIFA, PSMB1, ESR2, MIR122HG, CCNYL2, PSMB2, LIMS1, YIPF1, CXCL3, DNAJA3, NKAIN2, FBXO46, PRCP, DPF1, LRRK2, LOC124904701, MRPL3, AC092279.1, CLIP2, SEC63, HERC3, TMED3,
CLEC10A, AC108142.1, ENSG00000233806, KCNK2, TMEM220, CFAP20DC, ZNF641, ZNF582, LINC02346, GMDS-DT, SORD, KCNA4, ACTA1, ENSG00000226912, IFITM3, C7orf25, ENSG00000180385, MX1, KLHL28, ENSG00000226933, INPP5K, ENSG00000255463, CMBL, MIR4252, POLE,
XNDC1N, SMC5, SLC41A3, NCKAP5L, NAPEPLD, SKIC2, ANKRD23, TM9SF3, TAF13, RBMS3-AS3, ENSG00000203706, DNAI1, SNORA21, LINC02579, TYMS, PALLD, PPP1R35, ENSG00000251322, SPIN1, CENPW, ZNF516-AS1, AIDA, MRPL9, LINC01271, ENSG00000253120,
NPHP3, TMEM263-DT, CYP26B1, HSD17B1-AS1, DPP7, DPM3, AC105020.6, HSPE1-MOB4, HUWE1, TRIM7, CCDC116, CBR4, UTRN, MCM3AP-AS1, EID2B, CCR5AS, ALYREF, INKA1, ENTPD7, MIR6753, THSD4-AS1, PDE6D, NOSIP, MRPS25, LINC02282,
TAF10, TIRAP, ENSG00000198211, ENSG00000249406, ENSG00000215447, SLFN13, RNF139-DT, ASGR1, AC012574.1, ENSG00000267858, NDUFB3, AL139288.1, CARD11, LINC00957, DARS1, TCL1B, SYTL1, LINC00856, AC121338.1, MAPRE3, PHACTR1, MIR5194, DPP3, CCDC38, ENSG00000256206,
AC003986.1, ENSG00000237493, SCAF11, ZNF669, NEAT1, STMN1, SNX6, AL109614.1, SRP72, MT-ATP6, SEPTIN8, PCSK5, CDRT8, TOB1-AS1, SOX8, AIMP1, KRTCAP3, GTF2IRD2B, SYNGR1, ZNRD2, RNU2-37P, GTF2H4, MIX23, ZNF213-AS1, DLGAP4-AS1,
LOC101929657, GRAMD4, ENSG00000262660, MIR3649, GNG4, ZNF571, CCDC71L, AC026803.2, AL591926.5, PGLS-DT, GARS1, ENSG00000239969, TM6SF2, RBM38, RECK, TMEM60, DHX58, ENSG00000255432, AC010997.3, DCUN1D4, MIR3912, PLK2, POFUT1, LARGE1-AS1, ENSG00000265118,
DAND5, PABPC1L, DUSP10, ENSG00000273106, CIRSR, STIM2, SNRPG, ENSG00000267676, CD74, SLITRK4, AC145124.1, ISM1, PGBD1, OTUB2, FOXO1, CMTR2, WDR33, ACAT2, MAGIX, RNA5SP152, ENSG00000260608, ANKH, AC093152.1, AC092069.1, HSDL1,
CARD19, ZNF850, ALG10, MND1, SEC11C, ALDOA, ID2, GSDMC, ARAF, ZNF615, ICE1, TSSK3, JOSD1, LTO1, WDR54, DOCK10, ENSG00000217801, TENT5C-DT, SAP30, TMEM132A, WFIKKN1, CIPC, FICD, RAB3GAP1, CA5A,
ARHGAP24, LOC100507562, NFAT5, ASH1L, AC112721.2, PNISR, TSHZ3, XKRX, AZGP1P2, PRMT7, FLAD1, ZFR2, AL353651.2, ENSG00000224543, TMEM238, ENSG00000206549, ATP6AP1, IL17RD, NIT2, PCED1B, SIRT4, PGLYRP2, FARS2-AS2, IRX4, NPW,
TMEM266-AS1, DNAJB1, CFHR5, TRIM34, PODXL2, RN7SL495P, ENSG00000231160, LINC01018, CYB5R5, TMEM105, ENSG00000240875, ENSG00000165121, ENSG00000261487, AHSA2P, AC135782.3, POLR3F, KLF16, SENP6, AC110769.2, AL391988.1, CA5BP1, ADH5, SWI5, RNF157, PLXDC2,
ENOX2, NDUFAB1, MIR6790, UCHL5, DMPK, ENSG00000224418, TDH, RPL12P36, FAM86C1P, CALM2, ADAP1, RPL5, ENSG00000258038, RNA5SP486, CASP2, LCT-AS1, NARS1, UBE2M, ITPKB, ENSG00000213560, GLRX2, PJA1, TBX18, ZNF83, LERFS,
SOX2, S100A8, BIRC5, PRUNE2, GALNT7-DT, AL050403.2, ENSG00000253047, TAPBP, STX17, ANTXR2, DUS2, ENSG00000262481, CCT5, AL139412.1, NHSL3, ENSG00000224535, ASL, EXOSC7, APOA2, ARHGAP29-AS1, ADCK1, RFT1, DYNC1LI1, RNVU1-28, RNU6-416P,
TNKS, EXOC3L1, FTO, KIF13A, UCK1, CEP57, WASHC5, NR1I2, S100A16, LINC02902, CD99P1, SAC3D1, CD22, ESCO2, PCOLCE-AS1, CCDC7, RIMS2, VIPAS39, AC020910.5, AC114803.1, SEC23A-AS1, DYRK1A, GNG3, AL450992.1, ENSG00000277986,
SEC14L1, MTRES1, ANO3, NMRK1, LINC01968, EPHB6, KIRREL1, PTPRS, HYCC1, ENSG00000230400, AP000936.1, KPNB1, BEAN1, TMEM185B, MED18, ZNF184, ENSG00000229539, LIFR-AS1, ZNF114, ZBTB11, LMBRD1, EDRF1-DT, COL15A1, APOA1, RAB30-DT,
BZW1-AS1, CHI3L2, RAB1B, FMO9P, FLVCR1-DT, AC074031.1, GCK, MED15P9, KCNK7, AC135782.2, HCFC2, RPS6KA2, ENSG00000196951, AP000781.1, TMEM70, TNFRSF13C, TAF5L, ENSG00000253133, LCIIAR, ADI1, LDAH, AC019294.3, ENSG00000105694, HIRIP3, ZNF444,
SELENOOLP, PNP, NCBP1, MTNAP1, TPM1, DNM1L, ADGRD1, GNB2, LMNB1-DT, HPSE, HS3ST3A1, MRPL10, PDE6B, ZNF322, ABHD18, NIF3L1, STUB1, SLC27A4, AGFG1, DENND6A, TM2D1, LOC124902280, ENSG00000267110, EPHA1, LINC00886,
RPL18, ENSG00000233871, ENSG00000255508, AKAP1, ATP6V1G2-DDX39B, TRPM2, ENSG00000253912, AGGF1, RFX2, ARFGEF1-DT, LOC101929408, SLC39A9, CILP, PGBD2, AL096828.1, THSD4, GTF2A1-AS1, KIAA0586, MROH1, PEX7, AC093677.2, ENSG00000248278, DUT-AS1, AC113398.2, SHANK1,
ENSG00000266981, H2BC9, XPR1, JUN, ZBTB34, SCYL1, ENSG00000277782, AL049796.1, MAP4K3-DT, USP21, RHBDF1, NPPC, DKK3, HTR3C, PRR29, IFT57, TESK1, PNPLA5, PTGES3L, LDHAL6A, NOLC1, MTERF4, RNF11, PSPH, CHCHD1,
RSBN1, UQCRQ, ESYT2, PITPNB, NRM, KRTCAP2, CCDC112, GHDC, PALB2, APBA2, LOC124903398, ENSG00000280987, ADCK2, NAV2, RASL11B, CXCR3, ENSG00000258982, ENSG00000271991, MSTO1, ATG4D, ENSG00000256372, RGP1, ABCA17P, F10-AS1, USPL1,
AK5, RBBP7, ATG12, UST, IFT43, ENSG00000261886, TMEM106B, SLC35F1, GTF2E2, IZUMO2, TEX35, ZNF638, SBDSP1, PARP3, MAN1B1-DT, LRGUK, MBNL1, IDNK, POLDIP2, CDH10, SMG7, AL023881.1, DNAJB5, DENND6A-DT, PFKM,
ITFG1, AC079949.1, SLC6A1, ZDHHC9, ERMAP, HERC6, GNG13, ACACA, LINC01143, FAM50B, ANKZF1, TMOD3, DDAH2, CWC25, KIF23-AS1, HLA-B, TMEM132E, PTPN9, SORCS3, IFFO2, ZNF143-AS1, CHSY1, SNCB, LINC00629, THEM4,
LOC124902453, ENSG00000272057, TRPM7, KCNE1, AC106739.1, ADORA2A-AS1, FXR1, NID2, ATP1B3, TMEM208, AC020558.1, GH2, SYT2, OPCML, LGALS1, CCNE1, ZNF829, ABCA1, ALG3, MRPL45, UBR2, ENSG00000252839, ATG9A, TRIM11, CFAP58-DT,
ZNG1E, ENSG00000263307, PTPN11, ZNF487, ENSG00000239332, C2CD4C, CFAP263, RAB24, LRP10, JTB, MIR425, RBM18, AL358933.1, PCGF5, ENSG00000265179, ENSG00000246250, NOL7, PPP3CA-DT, RPL8P5, FSCN1, RDM1P5, TIGD3, TRAJ47, DNAL4, KCNH1,
ZMYM1, REX1BD, MRPL52, LOC112268411, CFI, MRPS17, SNX25, AF129075.2, OTUB1, CEP70, VPS33B, SLC4A7, ENSG00000231711, ENSG00000258633, ZNF420, COX6C, SAXO5, GIMAP8, YTHDF3, ADD2, ZCWPW2, ENSG00000247735, TET1, AC083843.2, AOX2P,
ENSG00000235790, USP40, AP000697.1, RNU4-41P, AC098850.2, DDX28, ZNF347, LINC-PINT, KMT2A, AL162399.1, KIAA0825, PLGLB2, UQCRC1, ARL5A, SNAP23, PPP1R3G, NEGR1, DAGLA, AKT1, CHMP4B, ENSG00000261514, CBY1, UROD, AL590714.1, PRKG1,
PRKAG2, ENSG00000225370, TTLL4, KIN, CNOT1, PURA, ABCA2, SETD9, ENSG00000279821, POU2F1, IBTK, GCN1, AC100791.2, FGF9, ESPN, TRMU, VWA1, LOC101929609, NRDC, CPZ, PTK7, ENSG00000273537, ENSG00000279255, AC003092.1, BTRC,
CHTF8, CEPT1, ENSG00000228956, NSD1, LINC01629, TRIM21, RNASE4, BBS9, ENSG00000176998, GLO1, MRPL33, ZNF232, LZTS3, PTCH2, PUS7L, MCM8-AS1, MSRB3, FBXO24, ENSG00000272694, BLVRB, ATXN7, SMYD3, DDX31, C1QL4, ONECUT1,
IMP4, EPHB4, SEPTIN1, KIFBP, CENPN, RNF123, ENSG00000269680, AC142472.1, AL008718.2, CACNA2D3, CDKN3, AC098828.2, SPOCK1, AL136307.1, LMO4, SLC33A2, CXXC4-AS1, LMNTD2, PPP1R27, LTO1P1, TPST1, CFAP410, TMEM150A, ENSG00000258728, ZFP91,
HMGCS1, ENSG00000228616, PSMA2, POU3F1, CLHC1, AL022724.2, NCR3, AQP11, CD82, PPP1R8, AL031848.1, LINC01145, FXYD1, PRKAG1, LOC100288637, PDLIM3, MMD, PIH1D2, FBXO36, AVPI1, COX6A1, MIR99AHG, AL161729.1, SNX18, GADD45B,
DYNC1I1, FBXO16, SLC15A3, PSEN2, SLC11A1, GATB, PCDHGC3, AC125494.1, IMPDH2, ELOA-AS1, HSD11B1-AS1, ENSG00000260806, ENSG00000279372, PIGF, NPL, ENSG00000250850, ENSG00000242337, ENSG00000273184, ZNF787, AC004147.1, PADI4, RAB37, CYB5R4, TOR1A, AC009961.1,
SLC25A5-AS1, UBE2F, ENSG00000229766, ENSG00000262728, DNAH11, TGFBI, ZNF341-AS1, NKX2-1, KGD4, ENSG00000267278, LOX, GPR158, NMU, GNG7, UXS1, MMP24, PDS5A, ENSG00000267268, MBD3L1, POLR2M, SHMT2, ENSG00000229291, TBC1D10B, ANKRD54, OSGIN1,
PACSIN3, RTEL1, ENSG00000282996, GRIFIN, ZNF790, ENSG00000259826, RNU5A-8P, NEDD4, TTC23, MYEF2, MIR3147HG, HTD2, MED12L, DBNDD2, ENSG00000278144, ENSG00000226864, GFOD2, CHROMR, JAK3, LIPH, MIR5684, PALS2, AC011466.1, CENPC, UVSSA,
TEDC2, FAT2, NFIB, SMIM26, NOP16, TAOK2, ENSG00000258048, AC008897.2, TMEM218, ENSG00000234393, RNU2-17P, GAPDH, GIHCG, ZNF627, SHOX2, TBC1D22A, ENSG00000263551, HAGHL, AC245427.1, MICAL3, RSRC2, FBXO34, GPI, CIBAR1, POGZ,
GAS5, CSAD, TMEM63B, ALX1, SERBP1, BLOC1S5-TXNDC5, MTUS1, INO80B, HAUS8, ENSG00000267517, TTF1, KIF5B, PPP6R3, H4C4, USP16, LRRC23, POLR1C, PDXK, ENSG00000232727, LINC02288, FTCDNL1, TOMM20L, DDX50, MIR5689HG, ENSG00000111671,
HDAC4, GS1-204I12.4, FASTKD4, BEX4, ENSG00000233547, RAET1L, LSM14B, GGCT, OTUD5, HTRA2, EIF3J, ROR2, LINC03041, OBSCN-AS1, UBE2D3, PLEKHH2, TMC5-AS1, RPL23AP82, RAMP2, TEX9, HHEX, IRAK1, UNC119, ENSG00000272192, MRE11,
ENSG00000267261, BSDC1, SNX8, AKAP8, ABR, AC108025.1, RPL31P21, XPNPEP1, SART1, AL928654.2, PLEKHA6, MFHAS1, ENSG00000277602, PGP, DNAJA2, LINC00426, CCDC18, MTG2, C5orf15, HSPA12A, PKMYT1, ZFAS1, SLC6A6, ATF7IP, MIR4515,
MRPL43, CDK19, KIF17, CRB2, ENSG00000225442, OLFML3, ARHGAP4, ERMARD, CEP131, MTMR9LP, COG5, ZNF664, BCAS4, ENSG00000237021, ENSG00000230385, TAF4, ENSG00000272525, ARSG, TXNRD1, ZNF561-AS1, ENSG00000230003, RPL21P71, ENSG00000244879, SMNDC1, ZNF264,
PAFAH1B2, TZMP1, LINC02846, CMTM3, ENSG00000272170, RHOXF1P1, RPL35A, THBS3-AS1, ENSG00000257052, MYPOP, CNPY4, TRGJP2, EHD3, TOMM22, AC114488.3, TMEM87A, RAB19, ADAD2, TCF12, ACVRL1, MIR6799, ENSG00000258457, AC104187.1, P4HB, SHCBP1,
PODXL, LLPH-DT, AXDND1, ENSG00000231920, CFAP99, KIF5C, ENSG00000255568, SKOR1, TLR1, PLEKHG5, AC007100.1, NAA50, FBP1, ZNF605, ZBTB40, RTL8A, NXPH3, ALOX5, SCD5, LINC03100, S100A11, PRTFDC1, PPP1R3D, HDAC11-AS1, SH2B2,
TRMT1, ZNF800, FRG1HP, MON1B, JSRP1, MIR4733HG, NSMCE2, MMGT1, SLC7A6, ULBP1, MAPRE2, AC087752.3, SPTBN5, RPP25, LAMB3, IFT52, ENSG00000271064, EFCAB7, PMF1, ZFAND2B, ENSG00000262294, C1orf21, ENSG00000224679, PANK4, PHF19,
IL12A, AL357033.3, TPK1, C22orf31, ENSG00000231100, LINC00112, ENSG00000231770, LOC112268270, BNIP3L, VPS13B, FCGR2A, INTS6-AS1, PKIA, SLC26A8, EEF1AKMT2, PAX7, MAGEA12, CPD, ACADS, LOC124900339, SDHAF2, RNF216P1, ERCC6, ELOVL2-AS1, NICN1,
NRN1, SLIT2, GPRC5D-AS1, FGFR1OP2, WDR26, AC005786.2, BIVM, TIPE1, MFSD1, G0S2, ENSG00000278952, GPR107, CBFA2T3, ENSG00000279504, ASTN2, RNU6-163P, RNU6-9, MRFAP1, COX5B, NFASC, NOL8, AC098614.1, CCL2, C8orf88, EIF6,
CWF19L1, C15orf40, NDFIP1, ELOB, RGMA, STARD6, TRIM37, AC108681.1, TMTC4, ATP8B1-AS1, TTK, KAZALD1, ACOT13, F13B, MTHFD2L, STX5, DCUN1D2, INAFM2, B3GALT9, COX16, UBQLN1-AS1, ZFAND5, LINC01572, TEAD1, PNO1,
MIR4500HG, EIF2S2, PIK3CA, PPIL1, CHLSN, HMBS, UBQLN4, CCNC, SNHG20, COL23A1, AC147067.1, MACF1, RNA5SP89, DHPS, ENSG00000274322, TSPAN9, ENSG00000218048, FBLN5, MRPL16, GLIPR1L1, CCDC57, COPG2, FBXL2, MAGEB1, CYBC1,
ENSG00000279326, UQCRC2, ANGEL2, GYPB, RABEPK, RANBP17, RYR2, UBL4A, SARAF, DUSP28, LOC124901405, STX2, NPTN, CNOT6, ACAD11, KEAP1, MBD6, ZNF286A, USP49, NTN4, PI4KAP1, PELI2, NMUR1, FBXO31, ZNF672,
LIN54, MARCHF2, VAV2, IPO8, DCAF13, MCPH1, NDUFAF8, AL031274.1, ZNF236, TRAPPC2B, SIRAL2, ENSG00000255730, PRDX1, BEND3, ENSG00000259784, PIH1D1, PIAS2, MAP3K9, TMEM109-DT, RPAP1, ABHD8, SRPRA, SOAT1, ENSG00000264444, PDZRN3,
NUDT14, ASPHD1, LYPD3, ENSG00000238279, KDM5C, FBXL14, CCT6B, CDH11, P4HA2, ENSG00000279114, CREBZF, FXR2, HOMER3, EPB41L1, CPS1, CCNDBP1, ENSG00000239539, URAHP, CSE1L-DT, PPIA, AC127024.2, AL360012.1, TUBB6, BX284668.6, AC084082.1,
UTP15, ENSG00000257906, CAPN12, TRPC4, ARHGEF10L, NOL4L, YWHAZ, FLJ30679, ENSG00000264538, NHLRC3, AHDC1, EBLN3P, RBM4, DHFR2, CDK14, TRIM25, TARS2, LOC101929270, SNX14, AC105137.2, ADD3-AS1, ENSG00000260874, PRPSAP1, C3orf85, AC104506.1,
SEL1L2, PDCD6IP, UBR5, NDUFAF6, DPH3, ENSG00000259579, BTG3-AS1, RNF180, SFT2D3, YTHDC2, SNORD26, SENP2, SLC22A4, NELFB, MAVS, NCOA5, FBLIM1, ENSG00000260338, ZC3H14, ENSG00000257411, HYI-AS1, GPC6, CFAP96, AUTS2, KLHDC3,
ENSG00000256028, CLEC5A, GRK3, BSX, ENSG00000186493, IKZF1, AC073314.1, TAFA2, TMEM64, DAGLB, R3HCC1, CASP8AP2, PDXDC1, SMTN, CMTM6, TAS1R1, SS18L2, CPNE3, LOC124904695, AL158832.1, ENSG00000265916, ENSG00000280152, NCR3LG1, ENSG00000229582, SPTB,
COMMD3-BMI1, ADPRS, RMI1, SERTAD3, CASKIN2, ENSG00000280160, LINC01767, ADAT1, LINC02739, ENSG00000260170, USP3-AS1, U2SURP-AS1, NPFFR2, TKFC, CYP1B1, CABLES2, THRSP, SYT13, DCXR, PRDX2, MIR3936HG, SNHG16, VLDLR-AS1, ITK, SUCLA2,
IFT56, SNORD17, SEC31A, MLF2, ZNF573, DNM2, HEXIM1, ENGASE, COPS4, TCF20, SPCS1, COLEC11, MACROD1, ZBED3-AS1, P2RY8, MACROH2A1, LMBRD2, KCNJ3, CSNK1D, FRA10AC1, BCKDK, ENSG00000282718, RERE, ENSG00000223935, FXYD6,
LCK, ENSG00000206120, PRKCA, CLPP, RNF207, DIP2C, JUND, C14orf93, COCH, ATF6B, ZNF268, AC090772.1, ZNF433, RNF25, ENSG00000280778, IRAG1-AS1, KIDINS220, BZW2, DNMT1, RNU6-2, TIGD5, AC128687.2, ZC3H12D, MID2, LOC101928389,
RASSF1, NOL6, VRTN, TMEM119, PYROXD1, METTL21A, SARNP, DHX30, PHYHIP, NDOR1, ENSG00000278922, NOVA1-DT, FOXO3, CDCA2, ENSG00000275834, PCOLCE, ENSG00000280053, SPA17, FBXO47, TNPO2, FCHO2, PLPP3, TSPAN5, ANAPC13, TMEM26,
H2BC11, LYSMD4, DNAJC18, MPV17L2, TMT1B, HSD17B11, CDC45, ARID3C, NR2E3, LINC02691, ENSG00000273341, ZNF22-AS1, PAX9, PRICKLE2-DT, VCPKMT, AL132712.1, MST1, LRRC37A6P, IDH3B, GOLGA6L2, RPP25L, ENSG00000267314, ASCC3, MT-TV, ENSG00000231170,
NDUFA5, USP5, ENSG00000281162, TCP11, IQSEC2, CYB5B, H3C11, FBXO38, PRDM7, LHB, MMP28, AL023803.3, CORIN, CDNF, ENSG00000246560, MEIS1, ACTR8, MDK, VWA5A, AC012615.1, CSNK1E, ENSG00000225981, IL11RA, BTG2, MYO1D,
RNY3P11, ENSG00000259775, ENSG00000260274, NRCAM, KRTAP5-7, BTF3, PLA2G15, ZNF451, AC092484.1, IRF2BPL, ENSG00000279617, CLMN, RAB35, DTL, GGTA1, MRRF, TRAPPC9, SGK3, TRMT44, CASTOR1, OGFOD1, PRR5L, QARS1, RASD1, KIAA0319,
REL, GPR155, SIAH2, BEST2, FTL, AL135905.1, GPRIN2, NDFIP2-AS1, PTGFRN, TMEM123-DT, HEG1, MLF1-DT, ENSG00000279009, AC107072.1, AC006299.1, KCNAB1, ENSG00000279229, VPS37D, ENSG00000269242, ENSG00000267292, ENSG00000213344, CRAMP1, GOLGA6L7, PPIH, CXorf58,
EPS15L1, SPTSSB, TNFRSF18, PNKP, MAP1S, SARS1, GORAB-AS1, PPCS, IGF2BP1, ZNF282, AMN1-AS1, FXYD6-AS1, DGCR8, SLC35A4, C2orf15, RPL17, SCPEP1, MFN1, ACRBP, ENSG00000258655, ENSG00000213724, NCBP2L, SNTG2-AS1, GFPT1, TM4SF19-AS1,
ERICH6B, ENSG00000269145, ENSG00000278400, CFAP74, ZEB1, FAM241B, RIOK3, CARNMT1, EML3, ENSG00000279407, SDF2, BCL2L1, LNCOC1, KPNA1, MYH9-DT, DAG1, FERRY3, LOC101927344, RPL13P5, GLIPR1, BTBD10, PPM1N, WDR5B, ENSG00000233183, DCDC1,
TMEM167B, LINC00862, SNTG2, TFDP1, SLC25A45, LOC101928796, GLI1, XTBD1, CD320, LCNL1, ARVCF, STX10, PKNOX1, ENSG00000237643, TANGO2, RASSF3, LAMTOR1, NXT1, LINC01089, COX11, MACC1, PLEKHA8P1, TOGARAM1, CTCFL, CC2D2B,
ZNF331, CHRNG, TBL1X, ENSG00000228438, ENSG00000240050, NOD2, CYP2U1, KHSRP, UBE2L6, ENSG00000264714, ZNF518B, PIGX, ZNF417, ENSG00000230140, FZD9, CHST2, CRCP, ARMCX4, AHCYL1, CNPY1, AKR7A2, ACTA2, ENSG00000280040, AIP, HNRNPD,
AC093249.2, MROH5, PTENP1, SCYL2, CDC42BPA, PHLDA2, PRKCD, PRKN, PDIA3, XYLB, EML5, RPL11, IPO13, ENSG00000275645, LONRF2, HERC4, KNDC1, CSAG4, SLC39A5, VPS25, RANBP3-DT, INCA1, C5orf22, RNA5SP419, CDK5,
SLITRK5, ENSG00000237888, AC019349.1, TAOK3, MBOAT2, PLCB4, MIR4519, AC138932.2, ENSG00000236591, ENSG00000279340, ENSG00000224220, FGF19, WNT5B, WDR27, CASKIN1, SUGT1P1, AC005256.1, MACIR, LRRFIP1, MIR219A1, ENSG00000270316, DOHH, THEMIS2, ENSG00000226007, RASGEF1A,
MIS18A, TMEM52, EHMT2, ZNF123P, LOC101927413, PSPC1, RBMXL1, THAP9-AS1, CLN6, RAB40B, PMS2P4, MFN2, SLC30A6-DT, PAGE2, EIPR1, DNAJC27-AS1, PSMG3, KLF3, ATG4A, NOB1, DGLUCY, ENSG00000280277, SH3BGRL, ENSG00000259003, GPAT3,
ELAVL4, RAB3IP, LINC02454, FERMT1, URB1, MX2, FEV, BAD, EWSR1, PCSK6, UROS, DBI, GATD3, MRPS10, TTBK1, AC110285.5, KRI1, TMX2, ZNF816-ZNF321P, NUCKS1, PAK1, TMEM163, CDHR5, HIC1, PLEKHM1,
SLC6A8, L3MBTL2, ATM, ALKBH2, CRIP3, MHENCR, DCAF15, SUPT4H1, SQLE, BOC, ENSG00000198106, KIAA0753, TBC1D4, CEP19, SULT1A2, UBE2Q2, ARPC4, LINC00926, STAT2, CELSR2, PHAX, LEKR1, POLR1H, CD83, SLC12A7,
ALDH1A2, CS, BRAT1, GNA15-DT, SLC9A5, NDUFA12, WNT5A-AS1, LOC105375903, EYS, KDM2A, RRBP1, TIMELESS, AC087289.2, ADCY5, CAMTA1, PLPP6, ASPH, ZNF213, TOPORS, HIP1, ENSG00000255439, ARL5B, YPEL3-DT, AC018926.2, PDE4D
